Organism: Caenorhabditis elegans
Source: Gene Ontology annotations
Aspect: biological process
Evidence codes: IBA biological aspect of ancestor

Genes annotated directly (1):
- polh-1 (DNA polymerase eta): involved in, IBA

Further genes annotated to more specific terms (57):
- abl-1 (F-actin binding domain-containing protein;Tyrosine-protein kinase;Tyrosine-protein kinase abl-1)
- atm-1 (Serine/threonine-protein kinase ATM)
- baf-1 (Barrier-to-autointegration factor 1)
- brc-1 (Breast cancer type 1 susceptibility protein homolog;RING-type E3 ubiquitin transferase BRCA1)
- clec-47 (C-type lectin domain-containing protein)
- clk-2 (Telomere length regulation protein clk-2)
- cpr-4 (Cathepsin B-like cysteine proteinase 4)
- csb-1 (DNA repair and recombination protein RAD54-like)
- cyp-14A5 (CYtochrome P450 family)
- daf-11 (Receptor-type guanylate cyclase daf-11;guanylate cyclase)
- daf-16 (Forkhead box protein O)
- daf-2 (Insulin-like receptor subunit beta;Protein kinase domain-containing protein;receptor protein-tyrosine kinase)
- dcap-1 (mRNA-decapping enzyme 1)
- dcap-2 (m7GpppN-mRNA hydrolase dcap-2)
- emr-1 (Emerin homolog 1)
- ercc-1 (ERCC1-like central domain-containing protein)
- F57C9.6 (G-protein coupled receptors family 1 profile domain-containing protein)
- fsn-1 (F-box/SPRY domain-containing protein 1)
- gpa-3 (Guanine nucleotide-binding protein alpha-3 subunit)
- gst-10 (Glutathione S-transferase P 10;glutathione transferase)
- him-1 (Structural maintenance of chromosomes protein 1)
- him-6 (RecQ-like DNA helicase blm-1)
- hpr-9 (Cell cycle checkpoint control protein;Cell cycle checkpoint protein hpr-9)
- irg-6 (CUB-like domain-containing protein)
- K08D8.5 (CUB-like domain-containing protein)
- lem-2 (LEM protein 2)
- lem-3 (Ankyrin repeat and LEM domain-containing protein 1 homolog)
- lite-1 (High-energy light unresponsive protein 1)
- mul-1 (ShKT domain-containing protein)
- nabp-1 (GTP_EFTU_D2 domain-containing protein;OB domain-containing protein)
- nmur-3 (G-protein coupled receptors family 1 profile domain-containing protein)
- npr-3 (Neuropeptide receptor 3)
- odr-1 (guanylate cyclase)
- parg-1 (Poly(ADP-ribose) glycohydrolase 1;poly(ADP-ribose) glycohydrolase)
- parg-2 (Poly(ADP-ribose) glycohydrolase 2)
- pde-1 (Phosphodiesterase;putative 3',5'-cyclic phosphodiesterase pde-1)
- pde-2 (putative 3',5'-cyclic phosphodiesterase pde-2)
- pde-3 (Phosphodiesterase;putative 3',5'-cyclic phosphodiesterase pde-3)
- pde-5 (putative 3',5'-cyclic phosphodiesterase pde-5)
- polq-1 (DNA polymerase theta)
- prmt-1 (Protein arginine N-methyltransferase 1)
- R04F11.3 (DNA polymerase delta subunit 3)
- rad-8 (Reticulon-4-interacting protein 1, mitochondrial)
- scl-1 (SCP domain-containing protein)
- smk-1 (Serine/threonine-protein phosphatase 4 regulatory subunit 3-like central domain-containing protein)
- srlf-34 (SXP/RAL-2 family protein Ani s 5-like cation-binding domain-containing protein)
- sro-1 (G-protein coupled receptors family 1 profile domain-containing protein)
- tank-1 (Poly)
- tax-4 (Cyclic nucleotide-gated channel)
- tiar-1 (Cytotoxic granule-associated RNA binding protein tiar-1;RRM domain-containing protein)
- tres-1 (Treslin STD domain-containing protein)
- umps-1 (Orotidine 5'-phosphate decarboxylase)
- uvs-1 (UV-stimulated scaffold protein A homolog)
- wrn-1 (ATP-dependent helicase wrn-1)
- xpa-1 (XPA C-terminal domain-containing protein)
- xpc-1 (XPC (Xeroderma Pigmentosum group C) DNA repair gene homolog)
- ZK813.5 (G-protein coupled receptors family 1 profile domain-containing protein)

GO term: response to radiation
Any process that results in a change in state or activity of a cell or an organism (in terms of movement, secretion, enzyme production, gene expression, etc.) as a result of an electromagnetic radiation stimulus. Electromagnetic radiation is a propagating wave in space with electric and magnetic components. These components oscillate at right angles to each other and to the direction of propagation.
Identifier: GO:0009314
Synonyms: response to electromagnetic radiation stimulus; response to radiation stimulus
Parent terms: is a response to abiotic stimulus
Child terms with annotated genes: response to light stimulus (36); response to ionizing radiation (28); cellular response to radiation (14)
